# MP_ABNORMAL_INTERLEUKIN_6_SECRETION

Organism: Mus musculus
Source: MSigDB 2026.2.Mm, Mammalian Phenotype Ontology

anomaly in the production or release of a cytokine that stimulates the growth and differentiation of B-cells and is also a growth factor for hybridomas and plasmacytomas, and is produced by many different cells including T-cells, monocytes and fibroblasts

Members (187):
Traf3ip2, Pglyrp1, Il12rb2, Ido1, Tlr1, Mbtps1, Fastk, Irak4, Mog, Stim1, Ido2, Pla2g2d, Rhbdd3, Arrb2, Nfkbid, Tril, Fcer1g, Mavs, Pglyrp2, Tlr4, Ifi204, Mmp28, Klhdc10, Il17ra, Trpv1,
Cxcl5, Nfkbiz, Tnfaip3, Pbk, Ripk2, Rnf39, Atg9a, Lgmn, Il1rap, Trim8, Hspb1, Ccr2, Mtdh, Marchf2, Ndrg2, P2rx7, Nod1, Traf6, Pglyrp3, Usp13, Mir155, Nlrx1, Ikbkg, Siglec1, Cd36,
Fcmr, Sqstm1, Zc3h12d, Stk38, Vdr, Nfkbib, Nfkb1, F3, Clec4n, Dpp3, Clic4, Bag4, Ncoa3, Irf5, Trafd1, Gstt2, B3gnt2, Cd44, Dusp4, Dhx58, Tnfrsf1a, Ppargc1a, Aire, Ticam2, Ing4,
Cc2d1a, Pim2, Azi2, Dgkz, Clec4d, Gpr108, Tlr2, Cblb, Tbk1, Smcr8, Nod2, Sod1, Tnip1, Sgms1, Ly96, Ifih1, Tnfaip8l2, Rnf122, Slc15a4, Nlrc5, Dusp1, AW112010, Myd88, Abhd16a, Slpi,
Apoe, Pglyrp4, Sh3bp2, Tank, Adora2b, Cd200r1, Grn, Tlr8, Tlr5, Nckap1l, Usp25, Coro1a, Usp49, Tarm1, Ccr5, Tlr6, Tradd, Ticam1, Slfn8, Cd14, Il1b, Irak2, Fos, Cnpy3, Ifnar1,
Dmd, Il19, Gadd45b, Tollip, Ash1l, Socs4, Prkcd, Fam76b, Selenok, Slc29a2, Ifit2, Nampt, Rhbdd1, Lgals3, Map4k1, Lepr, Lep, Smad3, Irak3, Il1r1, Prdx5, Tyrobp, Cul5, Clec4b1, Il6,
Rabgef1, Clec4e, Cd6, Pomc, Il17rb, Tirap, Card9, Tnfrsf14, Pld3, Slc37a2, Zc3h12a, Tnfaip8, Tnfsf11, Il17b, Pik3cg, Peli1, Tmem106a, Ddx46, Notch2, Hspa1b, Mir146, Il33, N4bp1, Map3k8, Acp1,
Spink7, Il6st, Unc93b1, Ikbkb, Ifngr1, Alox8, Gnptab, Sigirr, Mex3c, Sh2d3c, Usp18, Retnla

Exact source: MP:0008704
